# mucosal immune response

Organism: Sus scrofa
Source: Gene Ontology annotations
Aspect: biological process
Evidence codes: IEA electronic annotation

An immune response taking place in mucosal tissues, including those of the intestinal tract, nasal and upper respiratory tract, and genital tract.

Genes annotated directly (1):
- OTUD7B (OTU deubiquitinase 7B): involved in, IEA

Further genes annotated to more specific terms (18):
- A0A5G2R2P2
- A0A5G2RG11
- A0A8W4FA99
- APOA4 (apolipoprotein A4)
- H1-3 (H1.3 linker histone, cluster member)
- H2BC11 (H2B clustered histone 11)
- H2BC18 (H2B clustered histone 18)
- H2BC21 (H2B clustered histone 21)
- H2BC26 (H2B clustered histone 26)
- H2BC5 (H2B clustered histone 5)
- H2BC8 (H2B clustered histone 8)
- LOC100155267 (histone H2B type 2-F-like)
- LOC102163838 (non-secretory ribonuclease)
- LTF (lactotransferrin)
- PLA2G1B (phospholipase A2 group IB)
- RAB17 (RAB17, member RAS oncogene family)
- SFTPD (surfactant protein D)
- ZBTB46 (zinc finger and BTB domain containing 46)

Identifier: GO:0002385
Parent terms: is a organ or tissue specific immune response
Child terms with annotated genes: innate immune response in mucosa (16); immunoglobulin transcytosis in epithelial cells mediated by polymeric immunoglobulin receptor (1); mucosal tolerance induction (1)
